abnormal proctodeum morphology
Xenopus tropicalis, Xenbase phenotype annotations

Any unspecified morphological anomaly of the proctodeum, such as, for example, abnormal shape or colour.

Identifier: XPO:0103233
Synonyms: abnormal morphology of proctodeum

Genes whose perturbation gives this phenotype (1):
- nodal3 (nodal homolog 3, gene 1): morpholino injection PMID:17112317
